# Hypotrichosis

Organism: Homo sapiens
Source: DisGeNET, all sources
Class: Disease or Syndrome

Score 0.3 or more (7):
KRT71, LPAR6, LIPH, RPL21, SNRPE, KRT74, DSG4

Score 0.1 to 0.3 (52):
CDH3 ST14 SOX18 EDA HOXC13 DSC3 KRT25 ALOX12B COL11A1 DSG1 FLNA GJA1 GSN KRT81 KRT83 KRT86 LMNA LSS PIK3R1 PKP1 SMARCA2 SULT2B1 TGM1 TRAF6 TP63
CLDN1 RECQL4 PIGL ZMPSTE24 GJB6 EDAR POLR3A ABCA12 MBTPS2 HR ALOXE3 EDA2R PERP XYLT1 CLMP WNT10A ANTXR1 SDR9C7 CANT1 CYP4F22 KDF1 EDARADD APCDD1 TRPV3 NIPAL4
LIPN RNU4ATAC

Score below 0.1, mostly text-mined (10):
BCS1L, CDSN, CST6, DSC2, DSP, HRAS, RASA1, GPRC5D, GPRC5C, DCAF17

UMLS: C0020678
